Organism: Homo sapiens
Source: Biocyc, Enrichment Map gene sets

Genes (5):
- ADI1 (acireductone dioxygenase 1)
- APIP (APAF1 interacting protein)
- ENOPH1 (enolase-phosphatase 1)
- KYAT1 (kynurenine aminotransferase 1)
- MRI1 (methylthioribose-1-phosphate isomerase 1)

Pathway: S-methyl-5-thio-α-D-ribose 1-phosphate degradation
Identifier: PWY-4361
